Organism: Rattus norvegicus
Source: Alliance of Genome Resources disease annotations
Evidence codes: IEA electronic annotation; IEP expression pattern; IMP mutant phenotype

Associated genes (60):
- Abca3 (ATP binding cassette subfamily A member 3): implicated via orthology, IEA based on ABCA3 (Hsa)
- Alox5 (arachidonate 5-lipoxygenase): implicated, IMP PMID:1886988
- Ap3b1 (adaptor related protein complex 3 subunit beta 1): implicated via orthology, IEA based on AP3B1 (Hsa)
- Atm (ATM serine/threonine kinase): implicated via orthology, IEA based on ATM (Hsa)
- Bdnf (brain-derived neurotrophic factor): marker via orthology, IEA based on BDNF (Hsa)
- C3 (complement C3): marker via orthology, IEA based on C3 (Hsa)
- C4bpa (complement component 4 binding protein, alpha): marker via orthology, IEA based on C4BPA (Hsa)
- Cblb (Cbl proto-oncogene B): implicated via orthology, IEA based on CBLB (Hsa)
- Ccl12 (C-C motif chemokine ligand 12): marker via orthology, IEA based on CCL2 (Hsa)
- Ccl17 (C-C motif chemokine ligand 17): marker, IEP PMID:15293604 | marker via orthology, IEA based on CCL17 (Hsa)
- Ccl2 (C-C motif chemokine ligand 2): marker via orthology, IEA based on CCL2 (Hsa) | implicated, IMP PMID:1387671
- Ccl22 (C-C motif chemokine ligand 22): marker, IEP PMID:15293604
- Ccn2 (cellular communication network factor 2): marker, IEP PMID:34036875
- Ccr2 (C-C motif chemokine receptor 2): marker via orthology, IEA based on CCR2 (Hsa)
- Ccr5 (C-C motif chemokine receptor 5): marker via orthology, IEA based on CCR5 (Hsa)
- Cd28 (Cd28 molecule): marker via orthology, IEA based on CD28 (Hsa)
- Chit1 (chitinase 1): marker via orthology, IEA based on CHIT1 (Hsa)
- Cma1 (chymase 1): marker via orthology, IEA based on CMA1 (Hsa)
- Ctss (cathepsin S): marker via orthology, IEA based on CTSS (Hsa)
- Cxcl10 (C-X-C motif chemokine ligand 10): marker via orthology, IEA based on CXCL10 (Hsa)
- Cxcl9 (C-X-C motif chemokine ligand 9): marker via orthology, IEA based on CXCL9 (Hsa)
- Hbb-b1 (hemoglobin, beta adult major chain): implicated via orthology, IEA based on HBB (Hsa)
- Hbb-bt (hemoglobin, beta adult t chain): implicated via orthology, IEA based on HBB (Hsa)
- Hbbl1 (hemoglobin subunit beta like 1): implicated via orthology, IEA based on HBB (Hsa)
- Hgf (hepatocyte growth factor): implicated via orthology, IEA based on HGF (Hsa)
- Hmox1 (heme oxygenase 1): marker via orthology, IEA based on HMOX1 (Hsa)
- Il13 (interleukin 13): implicated via orthology, IEA based on IL13 (Hsa)
- Il17rb (interleukin 17 receptor B): marker via orthology, IEA based on IL17RB (Hsa)
- Il17rc (interleukin 17 receptor C): marker via orthology, IEA based on IL17RC (Hsa)
- Il18 (interleukin 18): marker, IEP PMID:20543002 | marker via orthology, IEA based on IL18 (Hsa)
- Il1a (interleukin 1 alpha): implicated, IMP PMID:1826836 | implicated via orthology, IEA based on IL1A (Hsa)
- Il1b (interleukin 1 beta): marker, IEP PMID:34036875
- Il1rn (interleukin 1 receptor antagonist): marker via orthology, IEA based on IL1RN (Hsa)
- Il2 (interleukin 2): implicated via orthology, IEA based on IL2 (Hsa)
- Il4r (interleukin 4 receptor): implicated via orthology, IEA based on IL4R (Hsa)
- Il6 (interleukin 6): marker, IEP PMID:34036875
- Kit (KIT proto-oncogene receptor tyrosine kinase): marker via orthology, IEA based on KIT (Hsa)
- LOC120102174 (macrophage migration inhibitory factor-like): implicated via orthology, IEA based on MIF (Hsa)
- Mif (macrophage migration inhibitory factor): implicated via orthology, IEA based on MIF (Hsa)
- Mif-ps1 (macrophage migration inhibitory factor, pseudogene 1): implicated via orthology, IEA based on MIF (Hsa)
- Mifl2 (macrophage migration inhibitory factor like 2): implicated via orthology, IEA based on MIF (Hsa)
- Mifl3 (macrophage migration inhibitory factor like 3): implicated via orthology, IEA based on MIF (Hsa)
- Mifl4 (macrophage migration inhibitory factor like 4): implicated via orthology, IEA based on MIF (Hsa)
- Mmp9 (matrix metallopeptidase 9): marker via orthology, IEA based on MMP9 (Hsa)
- Mpo (myeloperoxidase): marker via orthology, IEA based on MPO (Hsa)
- Muc1 (mucin 1, cell surface associated): marker via orthology, IEA based on MUC1 (Hsa)
- Ngf (nerve growth factor): marker via orthology, IEA based on NGF (Hsa)
- Nos2 (nitric oxide synthase 2): marker via orthology, IEA based on NOS2 (Hsa)
- Nos3 (nitric oxide synthase 3): implicated via orthology, IEA based on NOS3 (Hsa)
- Nr3c1 (nuclear receptor subfamily 3, group C, member 1): marker via orthology, IEA based on NR3C1 (Hsa)
- Serpine1 (serpin family E member 1): implicated via orthology, IEA based on SERPINE1 (Hsa)
- Sftpa1 (surfactant protein A1): marker via orthology, IEA based on SFTPA1 (Hsa)
- Sftpb (surfactant protein B): implicated via orthology, IEA based on SFTPB (Hsa)
- Sftpc (surfactant protein C): implicated via orthology, IEA based on SFTPC (Hsa); IEA based on SFTPC (Hsa), Sftpc (Mmu) | marker via orthology, IEA based on SFTPC (Hsa)
- Sftpd (surfactant protein D): marker via orthology, IEA based on SFTPD (Hsa)
- Smad3 (SMAD family member 3): marker, IEP PMID:34036875
- Tgfb1 (transforming growth factor, beta 1): implicated via orthology, IEA based on TGFB1 (Hsa) | marker via orthology, IEA based on TGFB1 (Hsa) | marker, IEP PMID:34036875 | implicated, IMP PMID:18411002
- Tlr9 (toll-like receptor 9): marker via orthology, IEA based on TLR9 (Hsa)
- Tnf (tumor necrosis factor): implicated via orthology, IEA based on TNF (Hsa)
- Vtn (vitronectin): marker via orthology, IEA based on VTN (Hsa)

Further genes annotated to more specific terms (211):
Abo, Abo2, Abo3, Ace, Ackr1, Ada, Ager, Agt, Agtr1a, Akt1, Anxa1, Apoa1, Arg1, Arpc2, B3gat1, Bad, Bax, Bcl2, Bdkrb1, Braf, Brd4, Btnl2, Cat, Ccl11, Ccl19,
Ccl21, Ccl4, Ccl5, Ccl7, Ccr3, Ccr4, Ccr7, Ccr8, Cd36, Cd40lg, Cd80, Cd86, Cdh1, Cflar, Cftr, Chi3l1, Chia, Chrm3, Clu, Col1a1, Col1a2, Copa, Crlf2, Crp, Csf1,
Csf1r, Csf2, Ctla4, Cx3cl1, Cx3cr1, Cxcl11, Cxcl12, Cxcl14, Cxcl6, Cxcr3, Cyba, Cyp2e1, Cysltr1, Ddr1, Defb1, Defb3, Defb4, Defb5, Dnm1l, Dusp1, Ear1, Ear1l1, Edn1, Egfr, Egr1,
Ehmt2, Elane, Eln, Ep300, Ephx1, F3, Fcar, Fcgr3a, Fgfr2, Fosl2, Foxp3, Gc, Gch1, Gstm1, Gstm2, Gstp1, Gzmb, Gzmb-ps2, Gzmbl3, Gzmc, Gzmc-ps2, Gzmc-ps4, Gzmfl1, Gzmn, Habp2,
Hba-a1, Hba-a2, Hba-a3, Hnrnpa3, Hsp90aa1, Hsp90ab1, Hspa1a, Hspa1b, Hspa1l, Hspd1, Icam1, Ift88, Igf1, Igfbp3, Igfbp5, Il10, Il15, Il17a, Il17f, Il18r1, Il1rl1, Il2ra, Il4, Itga4, Jag1,
Keap1, Kif3a, Klrk1, LOC100361261, LOC100361866, LOC102553861, Lta, Mapk14, Mapk8, Mapt, Marco, Mbl2, Mfn2, Mill1, Mir184, Mir21, Mir223, Mir30a, Mir31, Mmp1, Mmp12, Mmp13, Mmp14, Mmp1b, Mmp3,
Mtor, Muc5ac, Muc5b, Nedd4l, Nfe2l2, Nkx2-5, Nod2, Notch1, Ntf3, Ntrk1, Ntrk2, Oas2, Parp1, Pdcd1, Pdgfra, Pf4, Plau, Pot1, Prkcb, Ptgs2, Ptk2b, Rapgef1, Rnase17, Rnase3, Rora,
RT1-B, RT1-Bb, RT1-Db1, RT1-Db2, RT1-Hb-ps1, Rtel1, Scgb1a1, Selp, Serpine2, Setd2, Slc40a1, Slit2, Smad2, Smad4, Smad6, Stat1, Stat3, Syk, Tap1, Tert, Tfpi, Tgfa, Tgfbr2, Thbd, Timp1,
Tlr2, Tnc, Tnfrsf1a, Tnfrsf1b, Top2a, Tslp, Twist1, Vegfa, Vip, Vwf, Xcl1

Disease: interstitial lung disease
A lung disease that is characterized by inflammation and altered lung interstitium compromising pulmonary function and often has symptom shortness of breath, dyspnea, and/or cough.
Identifier: DOID:3082
Synonyms: alveolitis; diffuse parenchymal lung diseases; ILD; interstitial lung diseases; interstitial pneumonia; interstitial pneumonias
Parent terms: is a connective tissue disease; is a lung disease
Child terms with annotated genes: desquamative interstitial pneumonia (1); interstitial lung disease 1 (1); interstitial lung disease 2 (2); autoimmune interstitial lung, joint, and kidney disease (2); pneumoconiosis (38); granulomatosis with polyangiitis (10); pulmonary sarcoidosis (47); Langerhans-cell histiocytosis (1); idiopathic interstitial pneumonia (10); bronchiolitis obliterans (37); pulmonary fibrosis (146); extrinsic allergic alveolitis (18); Goodpasture syndrome (44)
